microRNA set: GO0001702 gastrulation with mouth forming second
Species: Mus musculus
Database: miEAA, miRWalk GO mature

microRNAs (28):
mmu-miR-30e-5p mmu-miR-26a-5p mmu-miR-15a-5p mmu-miR-503-5p mmu-miR-17-5p mmu-miR-223-3p mmu-miR-149-5p mmu-miR-455-3p mmu-miR-122-5p mmu-miR-7b-5p mmu-miR-19b-3p mmu-miR-27b-3p mmu-miR-23b-3p mmu-miR-34b-5p mmu-miR-18a-5p mmu-miR-758-3p mmu-miR-1a-3p mmu-miR-541-5p mmu-miR-181a-5p mmu-miR-362-5p mmu-miR-301b-3p mmu-miR-29b-3p mmu-miR-297a-5p mmu-miR-340-5p mmu-miR-324-3p
mmu-miR-200a-3p mmu-miR-24-3p mmu-miR-9-5p
